Organism: Schizosaccharomyces pombe
Source: Gene Ontology annotations
Aspect: molecular function
Evidence codes: IBA biological aspect of ancestor; IEA electronic annotation

Genes annotated directly (2):
- yfh7: enables, IEA
- urk1: enables, IEA; IBA

GO term: uridine kinase activity
Catalysis of the reaction: ATP + uridine = ADP + UMP.
Identifier: GO:0004849
Synonyms: uridine phosphokinase activity
Parent terms: is a nucleoside kinase activity
